# Megakaryocyte erythroid cell, Undefined

Organism: Homo sapiens
Source: CellMarker 2.0
Tissue: Undefined
Condition: normal

Marker genes (89):
- CD1D (CD1d molecule): company (PMID )
- CD198: company (PMID )
- MME (membrane metalloendopeptidase): reported as CD10; company (PMID )
- KLRD1 (killer cell lectin like receptor D1): reported as CD94; company (PMID )
- CD34 (CD34 molecule): company (PMID )
- TCR alpha/beta: company (PMID )
- CD165: company (PMID )
- CD1C (CD1c molecule): company (PMID )
- CCR2 (C-C motif chemokine receptor 2): reported as CD192; company (PMID )
- FCGR3A (Fc gamma receptor IIIa): reported as CD16; company (PMID )
- SPN (sialophorin): reported as CD43; company (PMID )
- CD79A (CD79a molecule): company (PMID )
- ITGAE (integrin subunit alpha E): reported as CD103; company (PMID )
- CD27 (CD27 molecule): company (PMID )
- CD68 (CD68 molecule): company (PMID )
- PTPRC (protein tyrosine phosphatase receptor type C): reported as CD45; company (PMID )
- CD45RO: company (PMID )
- NRP1 (neuropilin 1): reported as CD304; company (PMID )
- CCR10 (C-C motif chemokine receptor 10): company (PMID )
- TCR gamma/delta: company (PMID )
- CD83 (CD83 molecule): company (PMID )
- RAG: company (PMID )
- CCR3 (C-C motif chemokine receptor 3): reported as CD193; company (PMID )
- CD80 (CD80 molecule): company (PMID )
- LY9 (lymphocyte antigen 9): reported as CD229; company (PMID )
- CD86 (CD86 molecule): company (PMID )
- CTLA4 (cytotoxic T-lymphocyte associated protein 4): reported as CD152; company (PMID )
- PTGDR2 (prostaglandin D2 receptor 2): reported as CD294; company (PMID )
- IL6ST (interleukin 6 cytokine family signal transducer): reported as CD130; company (PMID )
- Granzyme B: company (PMID )
- ITGAM (integrin subunit alpha M): company (PMID )
- CD7 (CD7 molecule): company (PMID )
- PECAM1 (platelet and endothelial cell adhesion molecule 1): reported as CD31; company (PMID )
- CD38 (CD38 molecule): company (PMID )
- IL6R (interleukin 6 receptor): reported as CD126; company (PMID )
- CD4 (CD4 molecule): company (PMID )
- NT5E (5'-nucleotidase ecto): reported as CD73; company (PMID )
- ITGAX (integrin subunit alpha X): company (PMID )
- PDGFRB (platelet derived growth factor receptor beta): company (PMID )
- CD1A (CD1a molecule): company (PMID )
- CD2 (CD2 molecule): company (PMID )
- ENTPD1 (ectonucleoside triphosphate diphosphohydrolase 1): reported as CD39; company (PMID )
- PDCD1 (programmed cell death 1): reported as CD279; company (PMID )
- ROR gamma: company (PMID )
- ITGA4 (integrin subunit alpha 4): company (PMID )
- FLT3 (fms related receptor tyrosine kinase 3): company (PMID )
- MHC class: company (PMID )
- PDGFRA (platelet derived growth factor receptor alpha): company (PMID )
- IL12RB1 (interleukin 12 receptor subunit beta 1): reported as CD212; company (PMID )
- SELP (selectin P): reported as CD62; company (PMID )
- IL2RA (interleukin 2 receptor subunit alpha): reported as CD25; company (PMID )
- CD5 (CD5 molecule): company (PMID )
- KLRC1 (killer cell lectin like receptor C1): company (PMID )
- IL2RB (interleukin 2 receptor subunit beta): reported as CD122; company (PMID )
- Granzyme A: company (PMID )
- SELL (selectin L): reported as CD62L; company (PMID )
- CD45RA: company (PMID )
- CD9 (CD9 molecule): company (PMID )
- CD3: company (PMID )
- CD160 (CD160 molecule): company (PMID )
- IL-13alpha1: company (PMID )
- CCR6 (C-C motif chemokine receptor 6): reported as CD196; company (PMID )
- ANPEP (alanyl aminopeptidase, membrane): reported as CD13; company (PMID )
- ST2 (suppression of tumorigenicity 2): company (PMID )
- IL-21R: company (PMID )
- ICOS (inducible T cell costimulator): reported as CD278; company (PMID )
- CD69 (CD69 molecule): company (PMID )
- CD200 (CD200 molecule): company (PMID )
- CCR4 (C-C motif chemokine receptor 4): reported as CD194; company (PMID )
- IL18R1 (interleukin 18 receptor 1): reported as CD218a; company (PMID )
- KLRB1 (killer cell lectin like receptor B1): reported as CD161; company (PMID )
- CD244 (CD244 molecule): company (PMID )
- IL9 (interleukin 9): reported as IL-9; company (PMID )
- NCAM1 (neural cell adhesion molecule 1): reported as CD56; company (PMID )
- CD200R1 (CD200 receptor 1): reported as CD200R; company (PMID )
- IL17RA (interleukin 17 receptor A): reported as CD217; company (PMID )
- KLRK1 (killer cell lectin like receptor K1): reported as CD314; company (PMID )
- CXCR3 (C-X-C motif chemokine receptor 3): reported as CD183; company (PMID )
- CD48 (CD48 molecule): company (PMID )
- FCER2 (Fc epsilon receptor II): reported as CD23; company (PMID )
- CD84 (CD84 molecule): company (PMID )
- CD81 (CD81 molecule): company (PMID )
- CXCR5 (C-X-C motif chemokine receptor 5): reported as CD185; company (PMID )
- KLRG1 (killer cell lectin like receptor G1): company (PMID )
- IL7R (interleukin 7 receptor): reported as CD127; company (PMID )
- CD8A (CD8 subunit alpha): reported as CD8; company (PMID )
- FASLG (Fas ligand): reported as CD178; company (PMID )
- ZAP70 (zeta chain of T cell receptor associated protein kinase 70): company (PMID )
- CCR5 (C-C motif chemokine receptor 5): reported as CD195; company (PMID )
